Seckel syndrome 7
Drosophila melanogaster, Alliance of Genome Resources disease annotations

A Seckel syndrome that has material basis in compound heterozygous mutation in the NIN gene on chromosome 14q22.

Identifier: DOID:0070011
Synonyms: NIN-RELATED CONDITION; SCKL7
Parent terms: is a Seckel syndrome
Evidence codes: IEA electronic annotation

Associated genes (1):
- Nin (Ninein): implicated via orthology, IEA based on NIN (Hsa)
